Organism: Mus musculus
Source: Rat Genome Database disease ontology annotations
Evidence codes: IGI genetic interaction; IMP mutant phenotype; ISO sequence orthology

Genes annotated directly (10):
- Adss1 (adenylosuccinate synthase 1): ISO from ClinVar PMID:25741868
- Afg3l2 (AFG3-like AAA ATPase 2): ISO from ClinVar PMID:20725928
- Ccl20 (C-C motif chemokine ligand 20): IGI PMID:20007286
- Ccr5 (C-C motif chemokine receptor 5): ISO PMID:16159632
- Il6 (interleukin 6): ISO PMID:10487957
- Muc4 (mucin 4): IGI PMID:14507865
- Muc5ac (mucin 5, subtypes A and C, tracheobronchial/gastric): IGI PMID:14507865
- Nrtn (neurturin): IMP PMID:14507865
- Scn8a (sodium channel, voltage-gated, type VIII, alpha): ISO from ClinVar PMID:25741868
- Tnf (tumor necrosis factor): ISO PMID:10487957

Further genes annotated to more specific terms (1):
Sack1h

Disease: keratoconjunctivitis sicca
Drying and inflammation of the conjunctiva as a result of insufficient lacrimal secretion. When found in association with XEROSTOMIA and polyarthritis, it is called SJOGREN'S SYNDROME.
Identifier: DOID:12895
Synonyms: KCS
Parent terms: is a dry eye syndrome; is a keratoconjunctivitis
Child terms with annotated genes: Congenital Keratoconjunctivitis Sicca and Ichthyosiform Dermatosis (1)
